DDX52 K562
Homo sapiens, ENCODE eCLIP, as collected in the RBP Gene Set Collection v1.0

Content: genes whose RNA carries reproducible eCLIP peaks of the protein in the named cell line

Bound RNAs (425):
SDF4, DAGLB, PPP2R5A, CLN6, LRP8, TGIF2, ARRDC1, CTBP2, ARHGAP39, RXRA, FBXO11, RASA3, CXXC5, EHMT1, EZH2, JARID2, FAM234B, BBC3, PXMP2, PTTG1IP, PFKFB3, PHF2, IGF2, FOXK2, MIR17HG,
MAFK, SREBF2, AGAP3, PHF13, HNRNPF, PPIL2, PIAS4, SLC12A7, RBM14-RBM4, EIPR1-IT1, ZFPM1, SSU72, PPP2R2D, LGR6, LINC01089, RER1, DHRS3, AZU1, KDELR2, SPN, MIR3667HG, MED13L, CPNE7, HNRNPU, SLC19A1,
CORO1C, CEP72, TRIB3, PKNOX1, DUXAP9, ABO, SS18L1, PPP6R2, SPPL2B, RNA5SP161, NSD2, FZD3, PDE4A, UNKL, FASTK, RNA5SP215, RNA5SP298, BCR, SQSTM1, BCL6, RREB1, WDR4, SLC5A3, RNA5SP387, ELF4,
ESRRA, LRRC41, MUC20-OT1, RNU7-1, GP1BB, SAR1A, DRD4, FOSL1, CCNG2, RNA5SP141, NFE2L2, PPARGC1B, ZNF580, TMC6, CMIP, FBRSL1, TNK2, SCARB1, AHDC1, CCDC91, FADS2, TTF1, RNA5SP145, HMGN2, DVL1,
ACTB, TPTEP1, PKD1P6, SNORA81, RNA5SP259, FAM178B, PDCD6-AHRR, CYC1, EMC10, TTC3, HDAC7, ATN1, MACROD1, SEPTIN5, RNA5SP370, NECAB3, BICRAL, STRBP, RABL6, LPAR2, SNORD3B-1, ZNF326, RBM38, INS-IGF2, CDC42,
FLVCR2, CDYL, EEF1D, KLF3, POLR2A, KCNJ6, CBFA2T3, PKN3, CHD1, ATXN7L3-AS1, TNRC18, PPIA, GUK1, FSCN1, CCNY, CDC34, D2HGDH, TMEM181, PPP2R5C, PPP6R1, MLXIP, IGFL2-AS1, KLHL22, SENP3-EIF4A1, DIPK1B,
HBP1, XPO1, PTP4A2, WDR1, AGAP1, UBAC1, ZNF581, SSBP3, GAK, LARP1, GPI, HIC2, GATA1, LMNB2, EIPR1, MAD1L1, SYNCRIP, ARID3A, TNS1, ASH1L, TMEM74B, CENPM, PFKL, YWHAE, ELF2,
KCTD15, ROR2, UBA2, MIR1248, ARID1A, DAZAP1, GTF2IRD1, ST20-MTHFS, ZNF787, TOM1, TBC1D22A, NELFB, USP12, MELTF, TRAPPC9, MMP17, TIMM13, COL18A1, FAM120B, GRB10, BAHCC1, MXD4, CTBP1, ASIC4, HSPG2,
ASMTL-AS1, SPI1, HERC2, MAFG, CAPN15, ZDHHC8, WDR5, HNRNPDL, DSCR4, APBA2, MED16, SDC3, UBE2J2, PSMG4, NFIC, STMN1, ARFRP1, EGFL7, QPRT, SKI, QSER1, ZNF217, TSPEAR-AS1, PNPLA7, TPM4,
SIRT7, ZYX, CNOT6L, TPST2, RAI1, KDM4B, NCOR2, GATD1-DT, C3, C1QTNF12, GPX4, GGA2, TAL1, AGPAT3, RNA5SP355, PDCD6, TPRN, SUN1, SEMA4C, TRIM52-AS1, GLUL, RNA5SP389, ST20, SSBP4, ZNF609,
CUX1, EPC1, HNRNPAB, DHRSX, CCDC106, DHFR, KCNH2, LAMA5, TCF3, TRAF7, COPB1, TSNARE1, GP6-AS1, SLX9, PIP5K1C, GSE1, KLHL24, SLC39A10, EIF4A2, ANKRD11, RNASET2, SLC6A8, LINC00115, FLOT2, ADARB1,
TPD52L2, HPCAL1, GRK2, EXD3, EHBP1L1, ARHGEF2, PCGF3, FAAP20, C1orf159, KBTBD11-OT1, GAS5, KIF2A, ATAD3B, FADS1, ZEB2, RBM14, FOXRED1, NEAT1, ZBTB7A, ZFYVE21, RANBP3, E2F3, BCOR, YWHAZ, ATXN2,
SNX9, OAZ1, ARHGEF10, PLEKHB2, CRACD, ZNF316, MFGE8, MIR142HG, RILPL1, NADK, ELOVL5, FGD5-AS1, TGFB1, SPEN, R3HDM4, CYBRD1, ZNF276, PTPN12, RHOF, NUP210, PCBD2, NME4, ZNF598, DOT1L, LMAN2,
NSUN6, RAB11FIP3, PTOV1, CLCN7, COQ8A, PPP1R37, SRSF4, BSG, DPH7, MICALL2, BCL2L11, DIDO1, ST6GAL1, KLHDC4, TGIF1, ERF, MDC1, C12orf57, FZR1, KXD1, IKZF1, MED12L, GATA2-AS1, MTCL2, PTP4A3,
MRPS6, TANGO2, PTPA, GNB1, RNA5SP481, GPT2, MATR3, DDX5, GOLGA8A, MXD3, LSS, SPRED2, PISD, TNKS, MEPCE, RNA5SP226, ARVCF, TRAP1, MAEA, PLEKHA2, EIF4A1, MXI1, TCFL5, STAT5B, XXYLT1,
DGCR8, KLF16, PPP6R3, AGRN, PIEZO1, GAS6, KMT5A, TPCN2, TAF4, CTSB, FGFR3, MARK4, PCMTD2, LTBP4, ASPSCR1, IER2, ISYNA1, NFIX, RANBP1, ANP32A, SINHCAF, ERICH1, ABHD17A, ADGRE2, ZNF706,
NUMBL, LINC01667, ZFYVE28, TMEM242, GET4, PHRF1, NOL4L, TASOR2, INTS11, PSME4, MNMIP1, TAB2, SEC14L1, DIP2C, SCART1, ST3GAL3, MAST1, PKD1P6-NPIPP1, PTMA, SRP14-DT, CCDC57, TMEM91, RAB40C, MVD, PKP4
